Organism: Xenopus tropicalis
Source: Alliance of Genome Resources disease annotations
Evidence codes: IEA electronic annotation

Associated genes (19):
- stk26 (serine/threonine kinase 26): implicated via orthology, IEA based on gck-1 (Cel)
- pik3ca (phosphatidylinositol-4,5-bisphosphate 3-kinase catalytic subunit alpha): implicated via orthology, IEA based on PIK3CA (Hsa)
- krit1 (KRIT1, ankyrin repeat containing): implicated via orthology, IEA based on KRIT1 (Hsa); IEA based on KRIT1 (Hsa), Krit1 (Mmu), kri-1 (Cel)
- cdc42bpa (CDC42 binding protein kinase alpha): implicated via orthology, IEA based on mrck-1 (Cel)
- map3k3 (mitogen-activated protein kinase kinase kinase 3): implicated via orthology, IEA based on MAP3K3 (Hsa)
- ccm2 (CCM2 scaffold protein): implicated via orthology, IEA based on ccm2 (Dre)
- ace (angiotensin I converting enzyme): implicated via orthology, IEA based on ACE (Hsa)
- rnf213 (ring finger protein 213): implicated via orthology, IEA based on rnf213a (Dre)
- stk25 (serine/threonine kinase 25): implicated via orthology, IEA based on gck-1 (Cel)
- cdc42bpg (CDC42 binding protein kinase gamma): implicated via orthology, IEA based on mrck-1 (Cel)
- stk24 (serine/threonine kinase 24): implicated via orthology, IEA based on gck-1 (Cel)
- pon2 (paraoxonase 2): implicated via orthology, IEA based on PON1 (Hsa)
- pten (phosphatase and tensin homolog): marker via orthology, IEA based on PTEN (Hsa)
- dmpk (DM1 protein kinase): implicated via orthology, IEA based on mrck-1 (Cel)
- cdc42 (cell division cycle 42): implicated via orthology, IEA based on cdc-42 (Cel)
- kdr (kinase insert domain receptor): marker via orthology, IEA based on KDR (Hsa)
- pdcd10 (programmed cell death 10): implicated via orthology, IEA based on ccm-3 (Cel)
- kdrl (kinase insert domain receptor like): marker via orthology, IEA based on FLT1 (Hsa)
- cdc42bpb (CDC42 binding protein kinase beta): implicated via orthology, IEA based on mrck-1 (Cel)

Further genes annotated to more specific terms (1):
- ptgis (prostaglandin I2 (prostacyclin) synthase)

Disease: cerebral cavernous malformation
A cerebrovascular disease that is characterized by dilated blood-filled capillaries lacking structural support.
Identifier: DOID:0060669
Synonyms: brain cavernous hemangioma; brain cavernous hemangiomas; CAM; Cavernous Angioma, Central Nervous System; Cavernous Angiomatous Malformation; cavernous angiomatous malformations
Parent terms: is a cavernous hemangioma; is a central nervous system hemangioma; is a cerebrovascular disease; is a Central Nervous System Vascular Malformations
Child terms with annotated genes: Familial Cerebral Cavernous Malformation (4)
